Term: myeloid leukemia cell
Species: Mus musculus
Database: TISSUES (Jensen lab), knowledge channel; confidence from 1 to 5
Description: A malignant neoplasm of blood-forming tissues; marked by proliferation of myelocytes and their presence in the blood.
Identifier: BTO:0001056
Parent terms: is a leukemia cell
Child terms with annotated genes: chronic myeloid leukemia cell (1); acute myeloid leukemia cell (1)
Aspect: BrendaTissueOBO

Genes annotated directly (1):
- Myd88 (myeloid differentiation primary response gene 88): confidence 4, UniProtKB-RC

Further genes annotated to more specific terms (2):
Clcn6 Tle6
